Reduced factor XI activity
Homo sapiens, Human Phenotype Ontology gene annotations

Decreased activity of coagulation factor XI. Factor XI, also known as plasma thromboplastin antecedent, is a serine proteinase that activates factor IX.

Identifier: HP:0001929
Synonyms: Low factor XI activity
Parent terms: is a Abnormality of the intrinsic pathway

Genes with this phenotype in their diseases (13):
- ALG12 (ALG12 alpha-1,6-mannosyltransferase): ALG12-CDG (ORPHA:79324, frequent)
- ALG2 (ALG2 alpha-1,3/1,6-mannosyltransferase): congenital disorder of glycosylation, type Ii (OMIM:607906, 1/1)
- ALG6 (ALG6 alpha-1,3-glucosyltransferase): ALG6-congenital disorder of glycosylation 1C (OMIM:603147); ALG6-CDG (ORPHA:79320, occasional)
- ALG8 (ALG8 alpha-1,3-glucosyltransferase): ALG8-congenital disorder of glycosylation (OMIM:608104, 1/1); ALG8-CDG (ORPHA:79325, occasional)
- ALG9 (ALG9 alpha-1,2-mannosyltransferase): ALG9-congenital disorder of glycosylation (OMIM:608776, 1/1)
- F11 (coagulation factor XI): Congenital factor XI deficiency (ORPHA:329, very frequent); congenital factor XI deficiency (OMIM:612416)
- LZTR1 (leucine zipper like post translational regulator 1): Noonan syndrome 10 (OMIM:616564, 1/3)
- MGAT2 (alpha-1,6-mannosyl-glycoprotein 2-beta-N-acetylglucosaminyltransferase): MGAT2-CDG (ORPHA:79329, occasional); MGAT2-congenital disorder of glycosylation (OMIM:212066)
- MPI (mannose phosphate isomerase): MPI-CDG (ORPHA:79319, frequent); MPI-congenital disorder of glycosylation (OMIM:602579)
- NGLY1 (N-glycanase 1): Alacrimia-choreoathetosis-liver dysfunction syndrome (ORPHA:404454, occasional)
- PMM2 (phosphomannomutase 2): PMM2-CDG (ORPHA:79318, occasional); PMM2-congenital disorder of glycosylation (OMIM:212065)
- SLC37A4 (solute carrier family 37 member 4): congenital disorder of glycosylation, type IIw (OMIM:619525, 6/6)
- SOS1 (SOS Ras/Rac guanine nucleotide exchange factor 1): Noonan syndrome 4 (OMIM:610733, 1/1)
